role of ran in mitotic spindle regulation
Homo sapiens, Harmonizome dataset Biocarta Pathways

Link: http://cgap.nci.nih.gov/Pathways/BioCarta/h_ranMSpathway
Set type: pathway
Association: protein-pathway associations from curated pathways
Measurement: association by literature curation

Genes (11):
- TPX2 (TPX2 microtubule nucleation factor)
- RCC1 (regulator of chromosome condensation 1)
- NUMA1 (nuclear mitotic apparatus protein 1)
- AURKA (aurora kinase A)
- RAN (RAN, member RAS oncogene family)
- KPNB1 (karyopherin subunit beta 1)
- RANBP1 (RAN binding protein 1)
- KIF15 (kinesin family member 15)
- KPNA2 (karyopherin subunit alpha 2)
- RANBP2 (RAN binding protein 2)
- RANGAP1 (Ran GTPase activating protein 1)
